pristanoyl-CoA oxidase activity
Drosophila melanogaster, Gene Ontology annotations

Catalysis of the reaction: (2S)-pristanoyl-CoA + O2 = (2E)-pristenoyl-CoA + H2O2.

Identifier: GO:0016402
Parent terms: is a acyl-CoA oxidase activity
Aspect: molecular function
Evidence codes: IBA biological aspect of ancestor

Genes annotated directly (2):
- Acox3 (Acyl-CoA oxidase 3): enables, IBA
- CG17544 (uncharacterized protein): enables, IBA
